Organism: Xenopus laevis
Source: Alliance of Genome Resources disease annotations
Evidence codes: IEA electronic annotation

Associated genes (2):
- krt9.S (keratin 9, gene 1 S homeolog): implicated via orthology, IEA based on KRT9 (Hsa)
- krt9.L (keratin 9, gene 1 L homeolog): implicated via orthology, IEA based on KRT9 (Hsa)

Disease: epidermolytic palmoplantar keratoderma 1
An epidermolytic palmoplantar keratoderma that has material basis in heterozygous mutation in the KRT9 gene on chromosome 17q12.2.
Identifier: DOID:0070552
Synonyms: epidermolytic palmoplantar keratoderma, Vorner type; Epidermolytic Palmoplantar Keratoderma, with Knuckle Pads; EPPK1; KRT9-RELATED DISORDER; palmoplantar keratoderma, Vorner type
Parent terms: is a autosomal dominant disease; is a epidermolytic palmoplantar keratoderma
